# Srebf2 (sterol regulatory element binding factor 2)

Organism: Mus musculus
Source: TFLink, small-scale evidence

Targets (12):
- Srd5a2 (steroid 5 alpha-reductase 2): inferred by curator [TRRUST]; PMID 29087512, 19500568
- Hnf4a (hepatic nuclear factor 4, alpha): inferred by curator [TRRUST]; PMID 19179483, 29087512
- Hmox1 (heme oxygenase 1): inferred by curator [TRRUST]; PMID 17452746, 29087512
- Hmgcr (3-hydroxy-3-methylglutaryl-Coenzyme A reductase): inferred by curator [TRRUST]; PMID 19095962, 29087512
- Mvk (mevalonate kinase): inferred by curator [TRRUST]; PMID 29087512, 17300749
- Hmgcs1 (3-hydroxy-3-methylglutaryl-Coenzyme A synthase 1): inferred by curator [TRRUST]; PMID 23709690, 29087512
- Pcsk9 (proprotein convertase subtilisin/kexin type 9): inferred by curator [TRRUST]; PMID 22992388, 29087512, 17921436
- Npc1 (NPC intracellular cholesterol transporter 1): inferred by curator [TRRUST]; PMID 18272928, 29087512
- Acss2 (acyl-CoA synthetase short-chain family member 2): inferred by curator [TRRUST]; PMID 29087512, 11435428, 11739104
- Fabp6 (fatty acid binding protein 6): inferred by curator [TRRUST]; PMID 11684682, 29087512
- Cdkn1a (cyclin dependent kinase inhibitor 1A): inferred by curator [TRRUST]; PMID 29087512, 16199872
- Cyp3a11 (cytochrome P450, family 3, subfamily a, polypeptide 11): inferred by curator [TRRUST]; PMID 20926756, 29087512
